autosomal recessive congenital ichthyosis 3
Homo sapiens, Alliance of Genome Resources disease annotations

An autosomal recessive congenital ichthyosis characterized by mild ichthyosis, fine scales on the scalp, face, trunk and limbs, dark brown adherent scales on the neck, elbow and knees, and hypohydrosis that has material basis in homozygous or compound heterozygous mutation in the ALOXE3 gene on chromosome 17p13.

Identifier: DOID:0060711
Synonyms: ALOXE3-RELATED CONDITION; ARCI3; COLLODION BABY, SELF-HEALING; lamellar ichthyosis 5; lamellar ichthyosis type 5; LI5
Parent terms: is a autosomal recessive congenital ichthyosis
Evidence codes: IAGP association of genotype and phenotype

Associated genes (1):
- ALOXE3 (arachidonate epidermal lipoxygenase 3): implicated, IAGP
